NONHSAG023019
Homo sapiens, miEAA, NPInter mature

microRNAs (13):
- hsa-miR-378b
- hsa-miR-665
- hsa-miR-138-2-3p
- hsa-miR-422a
- hsa-miR-378h
- hsa-miR-378e
- hsa-miR-378i
- hsa-miR-378c
- hsa-miR-378f
- hsa-miR-378d
- hsa-miR-485-3p
- hsa-miR-378a-5p
- hsa-miR-6884-5p
